Golgi reassembly (GO:0090168)
Mus musculus, miEAA, GO Annotations indirect mature

microRNAs (11):
mmu-miR-1950, mmu-miR-19b-3p, mmu-miR-206-3p, mmu-miR-21a-5p, mmu-miR-22-3p, mmu-miR-223-3p, mmu-miR-374b-5p, mmu-miR-451a, mmu-miR-5110, mmu-miR-590-3p, mmu-miR-881-3p
